Gene set: PMC9019091-41467 2022 29577 MOESM8 ESM.xlsx-GP1 proteins-GP1 Down-Regulated Proteins
Species: Homo sapiens
Database: Enrichr library Rummagene signatures
Study: PMC9019091
Set type: gene sets mined from supplementary tables of open-access papers
Resource: https://rummagene.com/

Labelled down (581):
AFMID, PTPRA, ADIPOQ, PRKCZ, ATG2B, PTAR1, MAN2C1, TATDN3, SLC2A8, ITGA7, GSTA2, AMDHD1, PGM5, ASPA, ODF2, COBLL1, KIFC3, VWA1, DDO, RCBTB2, UGT2B4, NSMCE3, AHSP, VIL1, SIPA1L2,
CTAGE8, EPB41L1, TIMM10B, CCDC28A, ZDHHC13, ITIH1, TUBA8, MED20, CASKIN2, HSDL2, HMBS, PLAT, NUDT8, FABP4, VAV2, ABAT, SLC44A3, FERMT2, PLGRKT, FARP1, KYAT1, ASS1, DDX54, RALGAPA1, SARDH,
NIPSNAP3A, TRMU, LAMA2, MAPK8, TTC39B, OGDHL, BDH2, NOTCH3, RIOX1, TGFBR2, WWOX, TEK, ADGRL4, NAT8, MYO7A, CTIF, CTAGE15, PALMD, NOVA2, KLHDC7A, NFASC, CNKSR3, TMEM94, STON2, EXOC3L2,
CRYL1, RBPMS2, NIPSNAP3B, RAB3IL1, GSTA5, PLXDC1, CPA3, UGT2B28, DIP2A, MFAP2, FBXO38, BORCS8, POMT1, KANK3, RBP7, CAMSAP2, RECK, WDR24, ECHDC3, MPDZ, SLC5A10, SIGIRR, WWC1, ROGDI, DTNB,
PDE5A, SCRN3, BHMT2, ALDH8A1, COX6C, NEBL, MIMS1, TPPP, AKR7A2, DIP2C, CRMP1, ZSCAN18, EPHX2, DPYS, NTN4, COX8A, TANC1, CYP4X1, AGMAT, ENDOG, HBZ, SELENON, SFXN2, UNK, ANO1,
LRRC14, FAHD1, UGT2A3, CRYM, MRPS33, PITPNC1, GAMT, GPT, ABCD4, THNSL2, PKP4, ATL2, ARHGEF40, PTPRG, PI16, ARL6IP4, AIF1L, CTAGE4, RNLS, ACSM2B, ABHD6, GUCY1A2, SLC6A19, PLPP1, ABCC9,
SUFU, PAPLN, NDUFA7, SEPSECS, ADHFE1, MT-CO1, ZMYND11, PCK2, TLE5, MED10, UQCRQ, ARHGEF15, TIMM21, STAP2, GMPR, SLC12A2, ACAT1, AKTIP, SMUG1, AFAP1L2, PEBP1, ECSCR, TEAD1, FER, MPC1,
DDHD2, ADCY5, LRP2, TRMT5, RAP1GAP, PHYHD1, LIMD1, DNPH1, NOSTRIN, PLAC9, IMPA2, TRPV4, ACOT1, SLC5A12, SLAIN2, MYO9A, CPQ, PRKAR2B, CEP97, OXCT1, SLFN12, NUDT14, PRRC2A, DMAC2L, HP1BP3,
TSPAN33, LRRC19, UGT2B15, ACSM2A, CBR4, GTF2A2, FTCD, DYNC2LI1, TDRP, CTNNA2, GPALPP1, RABIF, EIF3F, STX17, NSL1, MCC, DHX30, NDRG2, BBS1, PALM3, LDHD, SLC25A30, ARHGEF37, NDST1, TMEM132E,
DCAF5, MERTK, COX7A2P2, MAPDA, FHIP1B, UGT2B11, FBP1, LIMCH1, NUDT12, SESTD1, PDZK1, ZC3H18, RASAL2, PRKD1, INPP5F, GFOD2, AKR7A3, EPB41L4A, UNC13B, ALDH1A1, GLB1L2, G6PC3, EPB41L5, COL4A1, ACE2,
CYGB, MDC1, EPM2AIP1, ANTXR1, CAMSAP1, PDZK1P1, SLC22A5, CDH16, MPP7, MTMR11, TMOD2, FLRT3, RETSAT, EDNRA, SNX13, SLC25A42, EXOG, DTNA, AKR1C2, METAP1D, GSTM3, GDPD1, GSTA3, ZER1, SCLY,
EXOC3L4, NCOA7, SLC17A3, SPATA18, SOWAHC, SLC3A1, PTPRU, GAB1, TINAG, PCCB, UGT2B10, SUSD2, CMA1, CEP135, CYSTM1, SDR39U1, KDR, KCNJ15, CLDN5, HDAC5, BPHL, ABCG2, CDH1, GRB10, COX4I2,
DNMBP, PYROXD2, IQSEC1, ALDH1L1, IRF6, EFCAB7, TRAPPC8, ARVCF, COA4, KIF12, FARP2, GASK1B, DOCK6, XYLB, PLIN2, PECR, PTGR3, RAB11FIP2, ACY1, CHDH, APBB1, SH3BGRL2, MAPT, AKR1C4, INPP4B,
SLC6A13, TSC2, KMT2A, GSTA1, ACAA2, CLEC14A, DHX40, NCKIPSD, SLC22A2, LRRC32, SRBD1, BBOX1, FUOM, FAAH, PLCD1, RASIP1, DAAM2, DMGDH, AFAP1L1, SMIM24, UGT2B17, QPRT, ANK3, NUBPL, PTPRB,
PSPH, AK9, DDC, SLC5A1, THY1, EFNB2, ADCK1, GUF1, PHYHIPL, NHERF2, S1PR1, SHMT1, TRIM2, MARCKSL1, ALDOB, CENPV, LDLRAP1, IL6ST, RGCC, MIA2, TNS2, PPFIBP2, HMGCS2, DYNC2I2, RGL2,
CAPN5, ATXN3, FMO1, JAM2, NR2F2, TNRC6B, UGT2B7, GOLGA1, EHHADH, SHROOM2, NOP14, BTNL9, MCF2L, LIN7A, GATM, SHANK3, VPS13D, PHYH, ARHGAP31, TBC1D4, PLXNB1, CD36, PLCB1, ATP9B, GPHN,
THSD7A, RAPGEF2, PRR14, ACOT2, CDC42BPG, ARL15, SPTLC3, NAT8B, REEP3, L2HGDH, CRIP1, VEZF1, RAB11FIP3, SLC28A1, RGN, TSC1, AKR7L, PTPN13, NGFR, PLVAP, SENP7, GMPR2, ACOX2, ATP5IF1, PCNT,
AMFR, MSRA, AKR1C3, PRUNE2, CA1, TRMT9B, TSLIG3C, FLYWCH2, PLCL1, LPIN2, AKR1C1, LZTS1, SNTA1, PEAK1, FAM185A, ATP5MJ, PTPRS, KLHL22, UHRF2, HMGN5, ACTR5, AMN, ADGRF5, AASS, ALDH6A1,
RUFY2, ASRGL1, CLTRN, DHRS3, PLEKHA7, RBM25, MZF1, PEX1, RILP, ANKRD49, PACS2, AFTPH, ZNF185, SLFN12L, ETFRF1, IGF1R, SLC27A2, PDLIM2, MTURN, PDF, KCP, ERG, LRRC8A, MACC1, SHROOM4,
CA4, NFATC1, INPP5A, SUGCT, HHAT, FBXO21, CTAGE1, ASPDH, ABCC6, UNC5B, GIPC3, AKT3, EXOC6B, DHRS11, TMEM102, GAS2L1, DAB2IP, HSPA12B, SMIM1, GLO1, OR4C16, LRRC41, TTC28, AFG1L, MAP7,
LLGL2, NPR3, RBP4, UQCC5, WDR20, MZT2A, SZT2, DYNC2H1, NSMCE4A, COX7A2, ECHDC2, CLN6, HSPB2, PEX11G, BIN3, SLIT3, CKB, AGXT2, GLYAT, HSD11B2, SLCO2A1, NAGLU, KGD4, SAT2, CTAGE6,
ADCY9, PIPOX, GSTZ1, ALPL, AIFM2, DDX31, MT-ATP6, SP3, GLCE, CLMN, GSTT1, ITGA8, MZT2B, CTAGE9, ASPG, PLA2G4C, AUH, POLG2, CFAP36, AOC3, LRRC1, PLPP3, CDS1, ACSM5, UGT8,
KIF13A, ARHGEF28, MMGT1, PALM, HACE1, NFIB, GRHPR, SLC4A1, METTL14, LHFPL6, PHACTR4, HAO2, ARHGAP24, ACMSD, STXBP1, CD34, SENP3, BAG5, CELF4, GALNT11, ALDH7A1, NDUFB9, ASAP2, PIK3CA, RAB19,
SLC6A12, BBS2, IDNK, FRAS1, NID1, PCK1
